Organism: Homo sapiens
Source: Rat Genome Database Pathway Ontology annotations
Evidence codes: EXP inferred from experiment

Genes annotated directly: EXP from SMPDB (20):
- ABCB1 (ATP binding cassette subfamily B member 1)
- ABCC3 (ATP binding cassette subfamily C member 3)
- CYP3A4 (cytochrome P450 family 3 subfamily A member 4)
- CYP3A5 (cytochrome P450 family 3 subfamily A member 5)
- DNAJB11 (DnaJ heat shock protein family (Hsp40) member B11)
- ERP29 (endoplasmic reticulum protein 29)
- HSP90B1 (heat shock protein 90 beta family member 1)
- HSPA5 (heat shock protein family A (Hsp70) member 5)
- HYOU1 (hypoxia up-regulated 1)
- MPO (myeloperoxidase)
- PDIA2 (protein disulfide isomerase family A member 2)
- PDIA4 (protein disulfide isomerase family A member 4)
- PDIA6 (protein disulfide isomerase family A member 6)
- PPIB (peptidylprolyl isomerase B)
- PTGS1 (prostaglandin-endoperoxide synthase 1)
- PTGS2 (prostaglandin-endoperoxide synthase 2)
- SDF2L1 (stromal cell derived factor 2 like 1)
- TOP2A (DNA topoisomerase II alpha)
- TOP2B (DNA topoisomerase II beta)
- UGT1A1 (UDP glucuronosyltransferase family 1 member A1)

Pathway: etoposide pharmacodynamics pathway
The pathway of etoposide-target interactions and of the biochemical or physiological responses to drug. Etoposide is a cytotoxic anticancer drug in the topoisomerase inhibitor class. Genetic variations can cause differences in the response of the organism to the drug.
Identifier: PW:0002346
Parent terms: is a etoposide drug pathway
